Organism: Xenopus tropicalis
Source: Gene Ontology annotations
Aspect: molecular function
Evidence codes: IBA biological aspect of ancestor

Genes annotated directly (1):
- tdh: enables, IBA

GO term: L-threonine 3-dehydrogenase activity
Catalysis of the reaction: L-threonine + NAD+ = (2S)-2-amino-3-oxobutanoate + NADH + H+.
Identifier: GO:0008743
Parent terms: is a oxidoreductase activity, acting on the CH-OH group of donors, NAD or NADP as acceptor
